decanoate-CoA ligase activity
Homo sapiens, miEAA, miRPathDB GO Molecular function mature

microRNAs (4):
hsa-miR-26a-1-3p hsa-miR-205-5p hsa-miR-6867-3p hsa-miR-34a-5p
